GO term: molybdopterin adenylyltransferase activity
Species: Homo sapiens
Database: Gene Ontology annotations
Description: Catalysis of the reaction ATP + molybdopterin = diphosphate + adenylyl-molybdopterin.
Identifier: GO:0061598
Parent terms: is a adenylyltransferase activity
Aspect: molecular function
Evidence codes: IEA electronic annotation; ISS sequence or structural similarity

Genes annotated directly (1):
- GPHN (gephyrin): enables, IEA; ISS; ISS (has input ATP(4-); has input molybdopterin(3-); has output molybdopterin adenine dinucleotide(3-)) PMID:23163752
